neurotransmitter receptor regulator activity
Mus musculus, Gene Ontology annotations

A molecular function that directly (via physical interaction or direct modification) activates, inhibits or otherwise modulates the activity of a neurotransmitter receptor. Modulation of activity includes changes in desensitization rate, ligand affinity, ion selectivity and pore-opening/closing.

Identifier: GO:0099602
Parent terms: is a signaling receptor regulator activity
Child terms with annotated genes: acetylcholine receptor regulator activity (25)
Aspect: molecular function
Evidence codes: ISO sequence orthology; ISS sequence or structural similarity

Genes annotated directly (1):
- Ptk2b (PTK2 protein tyrosine kinase 2 beta): enables, ISS; ISO

Further genes annotated to more specific terms (25):
Agrn, Lypd6b, Ly6g6e, Psca, Pate1, Spdye4b, Slurp2, Ly6g6g, Ly6c2, Ly6f, Ly6g2, Lypd6, Tmem35a, Lynx1, Cdk5, Ly6i, Pate4, Ly6g6d, Ly6h, Lypd1, Ly6e, Ly6c1, Ly6a, Ly6g, Slurp1
